phosphoric diester hydrolase activity
Mus musculus, Gene Ontology annotations

Catalysis of the hydrolysis of a phosphodiester to give a phosphomonoester and a free hydroxyl group.

Identifier: GO:0008081
Parent terms: is a phosphoric ester hydrolase activity
Child terms with annotated genes: cyclic-nucleotide phosphodiesterase activity (30); phosphodiesterase I activity (4); C-type glycerophospholipase activity (25); D-type glycerophospholipase activity (9); sphingomyelin phosphodiesterase activity (7); glycerophosphodiester phosphodiesterase activity (6); tyrosyl-RNA phosphodiesterase activity (1); protein adenylylhydrolase activity (1); glycerophosphocholine phosphodiesterase activity (2); glycerophosphocholine cholinephosphodiesterase activity (1); alkylglycerophosphoethanolamine phosphodiesterase activity (5); glycerophosphoinositol inositolphosphodiesterase activity (1); glycerophosphoinositol glycerophosphodiesterase activity (1); GPI-mannose ethanolamine phosphate phosphodiesterase activity (1); tyrosyl-DNA phosphodiesterase activity (2); phosphodiesterase activity, acting on 3'-phosphoglycolate-terminated DNA strands (1)
Aspect: molecular function
Evidence codes: IBA biological aspect of ancestor; IDA direct assay; IEA electronic annotation; IMP mutant phenotype; ISA sequence alignment; ISO sequence orthology; ISS sequence or structural similarity

Genes annotated directly (19):
- Apex1 (apurinic/apyrimidinic endonuclease 1): enables, IBA; IEA; ISO
- Apex2 (apurinic/apyrimidinic endonuclease 2): enables, IBA
- Enpp1 (ectonucleotide pyrophosphatase/phosphodiesterase 1): enables, IDA PMID:12533192; IDA PMID:27406238
- Enpp6 (ectonucleotide pyrophosphatase/phosphodiesterase 6): enables, ISS; IEA; ISO
- Enpp7 (ectonucleotide pyrophosphatase/phosphodiesterase 7): enables, ISS; ISO; IEA
- Gde1 (glycerophosphodiester phosphodiesterase 1): enables, IDA PMID:25596343; IEA
- Gdpd1 (glycerophosphodiester phosphodiesterase domain containing 1): enables, IDA PMID:25596343; IMP PMID:27637550; IEA; IBA; 1 more
- Gdpd2 (glycerophosphodiester phosphodiesterase domain containing 2): enables, IEA; ISO
- Gdpd3 (glycerophosphodiester phosphodiesterase domain containing 3): enables, IMP PMID:27637550; IEA; IBA; ISO
- Mpped2 (metallophosphoesterase domain containing 2): enables, ISS; ISO; IEA
- Plcxd1 (phosphatidylinositol-specific phospholipase C, X domain containing 1): enables, IEA; IBA
- Plcxd2 (phosphatidylinositol-specific phospholipase C, X domain containing 2): enables, IEA; IBA
- Plcxd3 (phosphatidylinositol-specific phospholipase C, X domain containing 3): enables, IEA; IBA
- Smpd2 (sphingomyelin phosphodiesterase 2, neutral): enables, IEA; ISO
- Smpd3 (sphingomyelin phosphodiesterase 3, neutral): enables, IEA; ISO
- Smpdl3a (sphingomyelin phosphodiesterase, acid-like 3A): enables, ISS; IBA; IEA; ISO
- Smpdl3b (sphingomyelin phosphodiesterase, acid-like 3B): enables, IMP PMID:26095358; IDA PMID:27687724; IBA; IEA; 1 more
- Tdp2 (tyrosyl-DNA phosphodiesterase 2): enables, ISA PMID:11478795
- Tulp2 (TUB like protein 2): enables, ISS PMID:7509194

Genes annotated directly: enables, IEA (42):
- Plcd1 (phospholipase C, delta 1)
- Pde6b (phosphodiesterase 6B, cGMP, rod receptor, beta polypeptide)
- Gdpd4 (glycerophosphodiester phosphodiesterase domain containing 4)
- Pde7b (phosphodiesterase 7B)
- Plcd4 (phospholipase C, delta 4)
- Pde6c (phosphodiesterase 6C, cGMP specific, cone, alpha prime)
- Plcb4 (phospholipase C, beta 4)
- Plcl2 (phospholipase C-like 2)
- Pde4c (phosphodiesterase 4C, cAMP specific)
- Plch1 (phospholipase C, eta 1)
- Pde8b (phosphodiesterase 8B)
- Pde7a (phosphodiesterase 7A)
- Pde1b (phosphodiesterase 1B, Ca2+-calmodulin dependent)
- Plch2 (phospholipase C, eta 2)
- Plcg1 (phospholipase C, gamma 1)
- Plce1 (phospholipase C, epsilon 1)
- Plcb3 (phospholipase C, beta 3)
- Pde2a (phosphodiesterase 2A, cGMP-stimulated)
- Pde3a (phosphodiesterase 3A, cGMP inhibited)
- Pde1a (phosphodiesterase 1A, calmodulin-dependent)
- Plcg2 (phospholipase C, gamma 2)
- Pde8a (phosphodiesterase 8A)
- Pde1c (phosphodiesterase 1C)
- Plcd3 (phospholipase C, delta 3)
- Pde10a (phosphodiesterase 10A)
- Plcb2 (phospholipase C, beta 2)
- Mppe1 (metallophosphoesterase 1)
- Pde4d (phosphodiesterase 4D, cAMP specific)
- Pde4a (phosphodiesterase 4A, cAMP specific)
- Plcb1 (phospholipase C, beta 1)
- Pde5a (phosphodiesterase 5A, cGMP-specific)
- Smpd5 (sphingomyelin phosphodiesterase 5)
- Pde11a (phosphodiesterase 11A)
- Gdpd5 (glycerophosphodiester phosphodiesterase domain containing 5)
- Pde6a (phosphodiesterase 6A, cGMP-specific, rod, alpha)
- Pde9a (phosphodiesterase 9A)
- Gpcpd1 (glycerophosphocholine phosphodiesterase 1)
- Plcl1 (phospholipase C-like 1)
- Plcz1 (phospholipase C, zeta 1)
- Tdp1 (tyrosyl-DNA phosphodiesterase 1)
- Pde3b (phosphodiesterase 3B, cGMP-inhibited)
- Pde4b (phosphodiesterase 4B, cAMP specific)

Further genes annotated to more specific terms (31):
- Adprm (ADP-ribose/CDP-alcohol diphosphatase, manganese dependent)
- Ccl5 (C-C motif chemokine ligand 5)
- Ccr1 (C-C motif chemokine receptor 1)
- Ccr1l1 (C-C motif chemokine receptor 1 like 1)
- Cnp (2',3'-cyclic nucleotide 3' phosphodiesterase)
- Enpp2 (ectonucleotide pyrophosphatase/phosphodiesterase 2)
- Enpp3 (ectonucleotide pyrophosphatase/phosphodiesterase 3)
- Fan1 (FANCD2/FANCI-associated nuclease 1)
- Ficd (FIC domain containing)
- Gna11 (guanine nucleotide binding protein, alpha 11)
- Gnaq (guanine nucleotide binding protein, alpha q polypeptide)
- Gnas (GNAS complex locus)
- Gnb1 (guanine nucleotide binding protein (G protein), beta 1)
- Gpld1 (glycosylphosphatidylinositol specific phospholipase D1)
- Hmox1 (heme oxygenase 1)
- Mpped1 (metallophosphoesterase domain containing 1)
- Napepld (N-acyl phosphatidylethanolamine phospholipase D)
- Pde6d (phosphodiesterase 6D, cGMP-specific, rod, delta)
- Pde6g (phosphodiesterase 6G, cGMP-specific, rod, gamma)
- Pde6h (phosphodiesterase 6H, cGMP-specific, cone, gamma)
- Phospho1 (phosphatase, orphan 1)
- Pld1 (phospholipase D1)
- Pld2 (phospholipase D2)
- Pld3 (phospholipase D family member 3)
- Pld4 (phospholipase D family member 4)
- Pld6 (phospholipase D family member 6)
- Prune1 (prune exopolyphosphatase)
- Sgms1 (sphingomyelin synthase 1)
- Sgms2 (sphingomyelin synthase 2)
- Smpd1 (sphingomyelin phosphodiesterase 1, acid lysosomal)
- Smpd4 (sphingomyelin phosphodiesterase 4)
